Human poliovirus 3 VP2
Homo sapiens, Enrichr library Virus-Host PPI P-HIPSTer 2020

Set type: human proteins that interact, or are predicted to interact, with a virus or viral protein
Resource: http://phipster.org/

Genes (34):
ICAM1 C4BPA APP ICAM2 YWHAH CSMD3 CFHR4 CD55 YWHAG SELP YWHAB EP300 SELE CFB CSNK2A1 PVR CSMD2 SEZ6L2 CSMD1 SVEP1 YWHAE SRC YWHAQ ICAM4 NPM1
C2 CFHR5 GRB2 FN1 ICAM5 CFH CD46 SFN YWHAZ
